job
Homo sapiens, Harmonizome dataset GeneRIF Biological Term Annotations

Set type: biological term
Association: gene-biological term associations from literature-supported statements describing functions of genes
Measurement: association by literature curation

Genes (10):
SLC6A4 COMT ADRB2 DOCK8 NRG1 CRP SAA1 ADRA2B ADRB1 EDN1
